# BRL 54443 maleate

Organism: Homo sapiens
Source: DSigDB
Evidence: PubChem bioassay activity

Targets (2):
- EHMT2 (euchromatic histone lysine methyltransferase 2): Potency 12.5893 uM
- KCNH2 (potassium voltage-gated channel subfamily H member 2): Potency 1.9953 uM
